PMC7606919 F1
Homo sapiens, Enrichr library PFOCR Pathways 2023

Study: PMC7606919
Set type: genes read from a pathway figure of a published paper
Resource: https://pfocr.wikipathways.org/

Genes (10):
ADAR, B2M, BTLA, IDO1, LAG3, POLI, POLL, TGFA, TIGIT, TOE1
